PSD3 (Homo sapiens): relations recorded in MSigDB transcription factor motif sets

PSD3 has its expression controlled by ESR1; ESRRA; HSF1; LEF1; SPI1; TCF3; VSX1; ZEB1.